SHOX (SHOX homeobox)
Homo sapiens, DoRothEA, low-confidence levels D and E

Confidence scale: A (highest, curated) to E (lowest, predicted from motifs or co-expression)

Confidence E, positive mode of regulation (428):
ABCA7 ABCC11 ABTB3 ACAN ACSF3 ACSL1 ADD1 ADH1B AFG2B AGAP4 AGPAT4 AKAP9 AKT2 ALDH1A2 ALDH1B1 ALLC AMBRA1 ANAPC4 ANKLE2 ANKRD28 AOAH APBA2 APIP APOL6 APP
AQP9 ARFGEF3 ARHGAP18 ARHGAP24 ARHGEF18 ARID4B ARL16 ARL4A ARMCX1 ASB8 ATP6V0A1 ATP6V0A4 ATP9B B9D2 BCAS3 BCAT1 BET1 BLOC1S5 BLTP1 BRINP2 C11orf58 C17orf78 C18orf32 C1orf122 C1orf216
C1QL1 C6orf62 CA14 CALCOCO1 CALM1 CAPS2 CATIP CCT8 CDHR1 CDK8 CDSN CEMIP2 CEMP1 CEP350 CEP76 CFAP65 CHD1 CHRD CHRNB1 CLASP1 CLDN2 CLK3 CLLU1 CLSTN3 CMA1
CNGA3 CNGB3 CNTNAP5 COL10A1 COL28A1 COLQ COPA COQ10B CPEB4 CREBRF CRISPLD1 CRYL1 CSN1S1 CSNK1G1 CYB5B CYP3A43 DAND5 DCAF11 DCP1A DELE1 DEXI DHRS7C DHX35 DICER1 DIRAS3
DKK2 DMD DNAH6 DNTTIP2 DPP4 DPP6 DPP8 DSG1 DTD1 DTHD1 EBP EIF4G3 ELMO1 ELP1 EML6 ENAM EOMES ESRRB ETFA FAM174C FAM186A FAS FAT4 FBXL7 FBXO25
FCAMR FGFR3 FHOD3 FOXP2 FRMD4A FRMPD3 FZD2 GAB1 GABRA4 GABRG1 GAS7 GCDH GDI2 GIP GJD4 GNG8 GNGT1 GOLGA8O GOLGA8R GOLM1 GOLT1B GPBP1 GPR143 GRAMD1C GRAP2
GRK6 GSK3B GSTK1 GUF1 H2AC8 H2BC5 H3C13 H3C8 HDHD2 HEPACAM HERC4 HFE HIPK3 HIVEP3 HLA-DQA2 HMGA1 HMGN1 HMMR HMX3 HOXD4 HSPA9 HSPBAP1 HTRA4 IFI6 IFNA16
IFT172 ILF3 INHBA INSC IRX2 IRX2-DT ISCA1 KATNAL2 KCNA1 KCNJ13 KDM4C KIF5B KIF6 KL KLF14 KRT23 KRT25 KRT80 L3MBTL4 LAPTM4A LARP1 LCA5L LDAH LIMK2 LINC02914
LMBRD2 LMO2 LONRF1 LRCH4 LRRC2 LRRC23 LRRC4B LTBP1 MAGEB1 MAGEE1 MAGEF1 MALT1 MAP1S MAP3K8 MAPK8 MARCKS MCM9 MDGA1 MED8 MEOX1 METTL17 MFAP3L MGRN1 MIGA2 MLLT3
MLLT6 MPPED2 MRPL51 MRRF MS4A6E MSH6 MSL1 MYBPC1 MYCBP2 MYH3 MYH9 MYSM1 NAGPA NANOGNB NAV1 NCAPD2 NCAPG2 NEU1 NFATC4 NFXL1 NKAIN4 NKAPD1 NMRK1 NPM2 NPPB
NRG1 NRL NUCB2 NUDT7 NXT2 OR10H3 OR10H4 OR13A1 OR13C3 OR13C4 OR2H1 OR2J2 OR2J3 OR2L2 OR2L3 OR2L5 OR2L8 OR52A5 OR52W1 OR9Q2 OSCP1 OTOR OVCH2 PANK1 PARP2
PCDH15 PDE4C PDE4D PDZD2 PEPD PFDN4 PIAS4 PICALM PIK3C2A PIK3C3 PIP5K1B PIWIL2 PLAA PLAAT3 PNPO PNRC1 PRAC1 PRAC2 PRDM10 PRG4 PRKG1 PRP4K PRPF8 PRPS1L1 PRSS3
PSMB1 PSME3 PSORS1C2 PTH2 PTPN13 RAB3GAP1 RANBP9 RECQL REG1B RERG REX1BD RFTN1 RICTOR RIMS1 RMDN2 RNF133 RNF150 RPS27A RPS6KB1 RSAD2 RTBDN RYR1 SAMHD1 SCIMP SCN4B
SCN8A SEC14L1 SEC31A SELENOO SERPINI2 SGMS2 SHCBP1 SLC17A1 SLC17A2 SLC18A1 SLC24A5 SLC25A19 SLC35D1 SLC35F4 SLC38A1 SLC5A12 SLC7A7 SLC7A8 SLFN12L SLN SMTNL2 SND1 SOSTDC1 SOX3 SPHK1
SPTLC2 SRI SSX3 SSX4B STAMBP STAT1 STAT2 STIL STIM2 STK35 STON2 STS SUCLG2 SYNE1 SYT14 SZT2 TAL1 TBC1D10A TBC1D20 TBC1D4 TCP1 TECTA TESK2 TGM3 TLE3
TLR4 TMEM161A TMEM256 TMEM69 TMEM91 TMPRSS15 TNNC1 TNRC6C TOX2 TP53BP1 TPD52 TRAF3IP2 TRDMT1 TRIM31 TSGA13 TTC3 TUBGCP4 UBR3 UGT2B15 UGT2B17 UHMK1 UMOD UPF1 USP1 USP9Y
UTY VCX3A VCX3B VGLL4 VMA22 VPS13A VPS39 VPS54 VPS8 VTI1A VWA3A VWC2 WDR25 WDR35 YIF1B YWHAQ ZIC5 ZMYND11 ZNF280D ZNF337 ZNF382 ZNF493 ZNF517 ZNF556 ZNF644
ZNF655 ZNF713 ZNF718
